Organism: Homo sapiens
Source: Harmonizome dataset Sanger Dependency Map Cancer Cell Line Proteomics
Set type: cell line
Association: gene-cell line associations by differential expression of genes across cell lines
Measurement: protein expression by mass spectrometry

Higher abundance (98):
ADGRL2 AFG2B ANTXR2 ARFIP1 ARFIP2 ASB6 ASS1 B3GAT3 BCCIP BDH2 C19orf53 CCDC137 CCDC59 CCNH CDH2 CEL CEP170 CHMP6 CIAO1 COQ8B CRABP1 CYGB DAXX DCAF7 DCTD
DIABLO DNAAF5 DRAP1 DYNLL1P7 EDEM3 F3 FRG1 FSCN1 FTSJ3 GPATCH4 H1-1 HDAC4 HSPBP1 IGF2BP3 IL13RA2 IPO4 IPO7 ISOC1 KCTD12 KPNB1 LYPLA2 METTL14 METTL3 MIR6812 NAA15
NAF1 NDUFAF4 NES NOC2L NOC3L NTPCR OTUD4 P3H2 PARG PGAM5 POLR1C POLR2H POLR2L POP4 PPIL1 PRPF31 PRPF4 PSME3 RAB28P1 RAB3GAP1 RAB3GAP2 RBM5 RPRD1A RUVBL1 RUVBL2
SAP30BP SCAMP3 SCRN1 SFSWAP SPRY1 SPRY4 SRP19 SRP54 SRP68 SRP72 SRRT SYNPO2 TFCP2 TRAPPC8 TRIM59 TRIO UBTF UCHL5 UCK2 VPS37B YME1L1 ZNF644 ZNHIT2

Lower abundance (99):
- BDH1 (3-hydroxybutyrate dehydrogenase 1)
- NNMT (nicotinamide N-methyltransferase)
- ZW10 (zw10 kinetochore protein)
- MAGEC1 (MAGE family member C1)
- DAAM1 (dishevelled associated activator of morphogenesis 1)
- TSR1 (TSR1 ribosome maturation factor)
- REPIN1 (replication initiator 1)
- FOSL2 (FOS like 2, AP-1 transcription factor subunit)
- VPS52 (VPS52 subunit of GARP complex)
- TMA7 (translation machinery associated 7 homolog)
- ITPR3 (inositol 1,4,5-trisphosphate receptor type 3)
- TRMT61B (tRNA methyltransferase 61B)
- TBC1D9B (TBC1 domain family member 9B)
- HDDC3 (HD domain containing 3)
- PTPRA (protein tyrosine phosphatase receptor type A)
- PLGRKT (plasminogen receptor with a C-terminal lysine)
- RAB6B (RAB6B, member RAS oncogene family)
- TIMM23 (translocase of inner mitochondrial membrane 23)
- IBA57 (iron-sulfur cluster assembly factor IBA57)
- GOSR1 (golgi SNAP receptor complex member 1)
- UQCC3 (ubiquinol-cytochrome c reductase complex assembly factor 3)
- TMEM115 (transmembrane protein 115)
- RAB9A (RAB9A, member RAS oncogene family)
- COX7A2L (cytochrome c oxidase subunit 7A2 like)
- THEMIS (thymocyte selection associated)
- ADAM15 (ADAM metallopeptidase domain 15)
- PRRX1 (paired related homeobox 1)
- PARD6B (par-6 family cell polarity regulator beta)
- OSBPL5 (oxysterol binding protein like 5)
- PAPOLG (poly(A) polymerase gamma)
- TRIM9 (tripartite motif containing 9)
- NEGR1 (neuronal growth regulator 1)
- CDKN2A (cyclin dependent kinase inhibitor 2A)
- TNS3 (tensin 3)
- ABLIM1 (actin binding LIM protein 1)
- STX7 (syntaxin 7)
- PRKACB (protein kinase cAMP-activated catalytic subunit beta)
- DAG1 (dystroglycan 1)
- SRSF2 (serine and arginine rich splicing factor 2)
- LNPEP (leucyl and cystinyl aminopeptidase)
- PDLIM1 (PDZ and LIM domain 1)
- SKA3 (spindle and kinetochore associated complex subunit 3)
- MIS18A (MIS18 kinetochore protein A)
- CEP41 (centrosomal protein 41)
- TRIM23 (tripartite motif containing 23)
- MSL3B (MSL complex subunit 3B)
- MYOF (myoferlin)
- ITPK1 (inositol-tetrakisphosphate 1-kinase)
- RALGAPB (Ral GTPase activating protein non-catalytic subunit beta)
- VWA8 (von Willebrand factor A domain containing 8)
- AXL (AXL receptor tyrosine kinase)
- FIBP (FGF1 intracellular binding protein)
- SHTN1 (shootin 1)
- SLC25A11 (solute carrier family 25 member 11)
- RNASEH2B (ribonuclease H2 subunit B)
- RFFL (ring finger and FYVE like domain containing E3 ubiquitin protein ligase)
- MICA (MHC class I polypeptide-related sequence A)
- SKA2 (spindle and kinetochore associated complex subunit 2)
- LYPLAL1 (lysophospholipase like 1)
- RPL36AL (ribosomal protein L36a like)
- SERINC1 (serine incorporator 1)
- TMED8 (transmembrane p24 trafficking protein family member 8)
- AK4 (adenylate kinase 4)
- GSTM2 (glutathione S-transferase mu 2)
- PALS1 (protein associated with LIN7 1, MAGUK p55 family member)
- PKP4 (plakophilin 4)
- WWC1 (WW and C2 domain containing 1)
- NISCH (nischarin)
- NRGN (neurogranin)
- PPTC7 (protein phosphatase targeting COQ7)
- PTDSS2 (phosphatidylserine synthase 2)
- MTF2 (metal response element binding transcription factor 2)
- OGFOD3 (2-oxoglutarate and iron dependent oxygenase domain containing 3)
- STT3B (STT3 oligosaccharyltransferase complex catalytic subunit B)
- RDH13 (retinol dehydrogenase 13)
- NOTCH1 (notch receptor 1)
- COX6A1 (cytochrome c oxidase subunit 6A1)
- TH (tyrosine hydroxylase)
- IRAK4 (interleukin 1 receptor associated kinase 4)
- TPD52 (tumor protein D52)
- TNC (tenascin C)
- JAGN1 (jagunal vesicle mediated transporter 1)
- UPP1 (uridine phosphorylase 1)
- GDE1 (glycerophosphodiester phosphodiesterase 1)
- LOC101926989
- ARHGEF34P (Rho guanine nucleotide exchange factor 34, pseudogene)
- NUP210 (nucleoporin 210)
- MTHFD1L (methylenetetrahydrofolate dehydrogenase (NADP+ dependent) 1 like)
- SGPL1 (sphingosine-1-phosphate lyase 1)
- VAMP3 (vesicle associated membrane protein 3)
- GTF2H5 (general transcription factor IIH subunit 5)
- FUCA2 (alpha-L-fucosidase 2)
- PHOX2B (paired like homeobox 2B)
- CDH5 (cadherin 5)
- AGO1 (argonaute RISC component 1)
- MUC5B (mucin 5B, oligomeric mucus/gel-forming)
- SS18L2 (SS18 like 2)
- RAB6A (RAB6A, member RAS oncogene family)
- TAP2 (transporter 2, ATP binding cassette subfamily B member)

Gene set: SK-N-AS
Link: https://cellmodelpassports.sanger.ac.uk/passports/SIDM01101
